Organism: Sus scrofa
Source: Gene Ontology annotations
Aspect: molecular function
Evidence codes: IEA electronic annotation

Genes annotated directly (1):
- BAAT (bile acid-CoA:amino acid N-acyltransferase): enables, IEA

GO term: very long-chain fatty acyl-CoA hydrolase activity
Catalysis of the reaction: a very long-chain fatty acyl-CoA + H2O = a very long-chain fatty acid + CoA + H+. A very long-chain fatty acid has an aliphatic tail containing more than 22 carbons.
Identifier: GO:0052817
Parent terms: is a fatty acyl-CoA hydrolase activity
